PMC5974201-Data Sheet 1.XLS-Young Vs AD Up-Node1
Homo sapiens, Enrichr library Rummagene signatures

Study: PMC5974201
Set type: gene sets mined from supplementary tables of open-access papers
Resource: https://rummagene.com/

Labelled up (784):
A2M, AATF, ABCA1, ABCC3, ABL1, ABLIM3, ABRAXAS1, ACAA1, ACACB, ACTB, ACTN4, ADAM15, ADAM2, ADH5, ADM, ADRB2, AEBP2, AFF1, AGFG2, AGT, AHCYL1, AKAP3, AKT1, AKTIP, ALB,
ALCAM, ALDH18A1, ALG3, ALOX5, ANG, ANLN, ANP32A, ANP32CP, ANXA1, ANXA2, ANXA2P2, ANXA5, ANXA7, AOX1, AP1M2, APOBEC3B, APOBEC3D, APOBEC3F, APOBEC3G, APOBEC3H, APOE, AR, ARF1, ARF6, ARHGDIB,
ARHGEF1, ARHGEF12, ARIH2, ARNT, ARRB1, ARRB2, ARSK, ASCC2, ASS1, ATF4, ATF7IP, ATG7, ATM, ATN1, ATP2A1, ATP5MC2, ATP5MF, ATP6V1B1, B2M, BATF, BAZ1B, BCAP31, BCL11A, BCL2, BCL6,
BCL7C, BCLAF1, BGN, BHLHE40, BIRC2, BLOC1S1, BLOC1S3, BMP2, BNIP3L, BNIPL, BRCA1, BTG2, C3, C3AR1, C5AR1, CA2, CALCOCO2, CALR, CANX, CAPN2, CAST, CATSPERT, CAV1, CBL, CBS,
CBX5, CCHCR1, CCL20, CCL5, CCN1, CCN2, CCNA2, CCND3, CCNK, CD4, CD44, CD59, CD74, CD81, CD99, CDC37, CDC42SE1, CDC45, CDC7, CDH2, CDH5, CDK2, CDK2AP2, CDK4, CDK5RAP1,
CDK5RAP3, CDKN1A, CDKN1B, CDKN2C, CEBPA, CEBPB, CEBPD, CEL, CENPA, CENPF, CFLAR, CHAF1A, CHD2, CHD4, CLDN5, CLINT1, CLU, CNBP, CNR1, CNTF, COL5A2, COL8A2, COMT, COPB2, COX5B,
CP, CPNE1, CPNE2, CREB1, CREB3L2, CREBBP, CRHR2, CRLF1, CRYAB, CSF1R, CSNK1A1, CSNK2B, CTBP2, CTCF, CTNNA1, CTNNB1, CTNND2, CTSB, CTSS, CTTNBP2NL, CX3CR1, CXCL1, CXCL2, CXCL3, CXCR4,
CYFIP1, CYP1A1, CYP27A1, CYP2C18, CYP2C19, CYP2C9, CYP2D6, CYP2D7, CYP4A11, CYP4A22, CYP7A1, CYTH1, DAG1, DAZAP2, DDAH2, DDB1, DDC, DDX17, DGAT1, DISC1, DKK1, DLG1, DNM2, DOLPP1, DOT1L,
DRD4, DUSP1, DVL2, E2F1, E2F4, E2F6, EBF1, EDN1, EEF1A1, EEF1A1P5, EEF1D, EGFR, EHHADH, EIF3A, ELAVL1, ELF1, ELK4, ELOB, ELP1, ELP4, EMD, ENO1, EP300, EPS8, ERBB2,
ERCC2, ESR1, ESRRA, ETS1, EWSR1, EXOC4, EXOSC10, EXOSC2, EZR, FADS2, FAM107A, FANCC, FANCG, FBH1, FBXL3, FBXO5, FDFT1, FGF1, FGF2, FGFR1, FGR, FHL3, FLNA, FN1, FOS,
FOSL2, FOXA1, FOXO1, FOXO3, FPR1, FTH1, FTL, FURIN, FYN, FZD5, FZD7, GABPA, GADD45A, GAPDH, GAST, GATA1, GATA2, GDI2, GDNF, GFAP, GGA1, GJA1, GLA, GLI2, GLP1R,
GLUD1, GLUD2, GMNN, GMPR2, GMPS, GNA12, GNA13, GNAI3, GNRH1, GNRHR, GOPC, GPX1, GSN, GSTM1, GSTM5, GSTP1, GTF2B, GTF3C1, H2AX, HADHA, HADHB, HAP1, HAX1, HBB, HBD,
HCFC1, HCRT, HDAC1, HDAC3, HDAC4, HDAC5, HERPUD1, HIF1A, HIPK1, HIPK2, HK2, HLA-DRA, HMGB1, HMGCL, HMGN3, HMOX1, HNF4A, HNRNPAB, HOMER3, HRK, HSD17B8, HSD3B1, HSD3B2, HSF1, HSP90AA1,
HSP90AA4P, HSP90B1, HSP90B2P, HSPB1, HSPG2, ID1, ID3, IER3, IFITM2, IFITM3, IGBP1, IGBP1C, IGF1R, IKBKB, IKBKG, IL13, IL18, IL4R, IL6ST, ILF3, ILK, IMPDH2, INPP5D, INPPL1, IPO8,
IRAK1, IRF1, IRF8, IRF9, IRS2, ITGAM, ITGAV, ITGB2, ITGB4, ITGB5, ITM2B, ITPK1, ITPKB, JAK1, JAK2, JUN, JUNB, JUND, KAT2A, KAT2B, KAT5, KCNH4, KCNJ2, KCNJ8, KDM3A,
KDSR, KLF6, KNG1, KRTAP4-11, KRTAP4-12, KRTAP4-6, KRTAP4-7, LAMP1, LAPTM5, LAS1L, LASP1, LCP1, LDB3, LEP, LGALS3, LMNA, LPAR2, LPL, LRP1, LRP2, LRP6, LRPPRC, LRRK1, LTF, LYAR,
MAFF, MAFG, MAFK, MAN2A2, MAOB, MAP3K11, MAP3K2, MAP3K5, MAP3K7, MAP4K4, MAPK11, MAPK12, MAPK14, MAPK3, MAT2A, MAX, MDFI, MED12, MED23, MED26, MEF2A, MEPCE, MGST1, MIS12, MME,
MMP1, MMP7, MMP9, MPP3, MSN, MTA1, MTHFD2, MTNR1B, MTR, MUC1, MVP, MXI1, MYLK, MYO6, NAGK, NCAM1, NCOA1, NCOR1, NCOR2, NEBL, NEDD4, NEK6, NFASC, NFATC2, NFATC3,
NFE2, NFE2L1, NFE2L2, NFKB1, NFKBIA, NFKBIB, NGF, NHERF1, NHERF2, NMT1, NOC4L, NOS1, NOTCH1, NPL, NR2C2, NR3C1, NRAS, NRF1, ODC1, OLIG2, OPRM1, OXSR1, PABPC1, PABPC3, PAK4,
PARD3, PARK7, PAX3, PAX5, PBX3, PCBP1, PCNA, PDCD11, PDCD6IP, PDE4B, PEA15, PFKL, PFKP, PFN1, PI4KB, PIK3CA, PIK3R1, PIM2, PINX1, PKM, PKN1, PLA2G4A, PLAU, PLCB3, PLCD3,
PLCD4, PLCG1, PLD2, PLEKHF2, PLK1, PLSCR1, PMM1, PMVK, PNP, POLR2C, POLR2G, POLR2J, POLR2J2, POLR2J3, POMC, POT1, POU2F2, PPARD, PPP1CA, PPP1CC, PPP4C, PRDX1, PRDX6, PRKCA, PRKCH,
PRKG1, PRKX, PRKY, PRPF3, PRPF40A, PSAP, PSMC5, PSMD4, PSME1, PSTPIP1, PTAFR, PTBP1, PTCD3, PTEN, PTPN12, PTPRE, PUF60, PXN, PYGB, RAB13, RAB27A, RAB2A, RABGEF1, RAC1, RAC2,
RAD21, RAF1, RALA, RAMP1, RANBP2, RB1, RBBP4, RBL2, RBM17, RBM28, RBPMS, RECQL5, REL, RELA, REST, RFX5, RGS2, RGS20, RHOA, RHOB, RIBC2, RING1, RIPK2, RNF114, ROCK1,
RPL11, RPL12, RPL23A, RPL37, RPL9, RPLP0, RPLP0P6, RPLP1, RPS16, RPS18, RPS19, RPS2, RPS25, RPS6, RPS6KA1, RPS6KA5, RPS6KB1, RSPRY1, RTN4, RXRA, RYK, S100A1, S100A10, S100A8, S1PR1,
SALL1, SAT1, SDC2, SDC4, SDCBP, SDHC, SELE, SELL, SELP, SERPINA3, SETDB1, SFN, SGK1, SGTA, SH2B2, SH3GL1, SH3GL3, SH3KBP1, SHC1, SHH, SIAH2, SIN3A, SIN3B, SIRT6, SIX5,
SKAP1, SKI, SKIL, SLN, SMAD1, SMAD2, SMAD3, SMAD4, SMAD7, SMAD9, SMARCA2, SMARCB1, SMARCC1, SMARCD1, SMC3, SMURF1, SNIP1, SNRPA, SNRPD2, SNX9, SORBS3, SORT1, SOS1, SOX9, SP1,
SPACDR, SPARC, SPARCL1, SPHK1, SPI1, SPN, SPP1, SPRY2, SPTAN1, SREBF1, SRF, SRRM1, SRRM2, SS18L1, SSB, STAT1, STAT2, STAT3, STAT5A, STAT6, STK11, STK3, STOM, STX4, STX8,
SUZ12, SYK, TAF1, TAF1L, TAL1, TARDBP, TAT, TBK1, TBP, TCEA1, TCF12, TCF4, TERF1, TEX11, TFAP2A, TGFB1, TGFBR1, TGIF1, TGM2, TIMP1, TJP1, TJP2, TLR3, TLR4, TMSB4X,
TNFAIP3, TNFRSF1A, TNFRSF25, TNNI2, TNNT1, TNPO1, TOB1, TP53, TP53BP2, TPT1, TPT1P8, TRADD, TRAF2, TRAF4, TRAF6, TRH, TRIM26, TRIM27, TRIM28, TRIM29, TRIP10, TRIP13, TRIP6, TSC1, TSC2,
TSC22D3, TSG101, TUBA1A, TUBGCP4, TXNIP, TYK2, TYROBP, U2AF2, UBA52, UBC, UBE2D3, UBE2E1, UBE2I, UBE2L3, UBE2L5, UBR5, UCN, UNC119, UPP1, USF1, USF2, USP1, USP21, USP22, USP4,
USP8, UTP14A, UTP14C, VAV1, VCAN, VCL, VCP, VEGFA, VHL, VIM, VPS11, VPS37C, VPS4A, WDR48, WWP1, XPC, XRCC6, XRN1, YBX1, YES1, YY1, ZAP70, ZBTB16, ZBTB25, ZBTB33,
ZBTB7A, ZEB1, ZFP36, ZFP36L1, ZNF143, ZNF217, ZNF354A, ZNF408, ZW10
